renal vesicle development
Rattus norvegicus, Gene Ontology annotations

The process whose specific outcome is the progression of the renal vesicle over time, from its formation to the mature structure. An epithelium is a tissue that covers the internal or external surfaces of an anatomical structure. The renal vesicle is the primordial structure of the nephron epithelium, and is formed by the condensation of mesenchymal cells.

Identifier: GO:0072087
Parent terms: is a kidney epithelium development; part of nephron epithelium development
Child terms with annotated genes: renal vesicle morphogenesis (12); renal vesicle progenitor cell differentiation (1)
Aspect: biological process
Evidence codes: ISO sequence orthology

Genes annotated directly (1):
- Hey1 (hes-related family bHLH transcription factor with YRPW motif 1): involved in, ISO

Further genes annotated to more specific terms (13):
Ctnnb1, Fmn1, Gdnf, Grem1, Kif26b, Lhx1, Osr1, Pax2, Pax8, Sall1, Six2, Smo, Wnt4
